# Rickets

Organism: Homo sapiens
Source: Enrichr library Rare Diseases GeneRIF Gene Lists
Set type: genes associated with a disease
Resource: https://www.ncbi.nlm.nih.gov/gene/about-generif

Genes (82):
- ABCB11 (ATP binding cassette subfamily B member 11)
- ACADSB (acyl-CoA dehydrogenase short/branched chain)
- ACP5 (acid phosphatase 5, tartrate resistant)
- ADAM17 (ADAM metallopeptidase domain 17)
- AHSG (alpha 2-HS glycoprotein)
- ALPL (alkaline phosphatase, biomineralization associated)
- ALPP (alkaline phosphatase, placental)
- ATP6V1B1 (ATPase H+ transporting V1 subunit B1)
- ATP8B1 (ATPase phospholipid transporting 8B1)
- C10orf88 (chromosome 10 open reading frame 88)
- CASR (calcium sensing receptor)
- CLCN5 (Cl-/H+ antiporter 5)
- CLDN16 (claudin 16)
- CLDN19 (claudin 19)
- COL1A1 (collagen type I alpha 1 chain)
- COL1A2 (collagen type I alpha 2 chain)
- CTNS (cystinosin, lysosomal cystine transporter)
- CTSD (cathepsin D)
- CYP24A1 (cytochrome P450 family 24 subfamily A member 1)
- CYP27A1 (cytochrome P450 family 27 subfamily A member 1)
- CYP27B1 (cytochrome P450 family 27 subfamily B member 1)
- CYP2R1 (cytochrome P450 family 2 subfamily R member 1)
- CYP3A4 (cytochrome P450 family 3 subfamily A member 4)
- DDIT4 (DNA damage inducible transcript 4)
- DHCR7 (7-dehydrocholesterol reductase)
- DKK1 (dickkopf Wnt signaling pathway inhibitor 1)
- DMP1 (dentin matrix acidic phosphoprotein 1)
- EN1 (engrailed homeobox 1)
- ENPP1 (ectonucleotide pyrophosphatase/phosphodiesterase 1)
- FAM20C (FAM20C golgi associated secretory pathway kinase)
- FETUB (fetuin B)
- FGF2 (fibroblast growth factor 2)
- FGF23 (fibroblast growth factor 23)
- FGF3 (fibroblast growth factor 3)
- FGF7 (fibroblast growth factor 7)
- GC (GC vitamin D binding protein)
- HDAC1 (histone deacetylase 1)
- HNF1A (HNF1 homeobox A)
- HNF4A (hepatocyte nuclear factor 4 alpha)
- HNRNPC (heterogeneous nuclear ribonucleoprotein C)
- HR (HR lysine demethylase and nuclear receptor corepressor)
- HRAS (HRas proto-oncogene, GTPase)
- IGFBP4 (insulin like growth factor binding protein 4)
- IL10 (interleukin 10)
- IL12B (interleukin 12B)
- IL1B (interleukin 1 beta)
- IL4R (interleukin 4 receptor)
- KL (klotho)
- MEPE (matrix extracellular phosphoglycoprotein)
- MGP (matrix Gla protein)
- MIR3680-1 (microRNA 3680-1)
- MMP13 (matrix metallopeptidase 13)
- MTOR (mechanistic target of rapamycin kinase)
- NADSYN1 (NAD synthetase 1)
- NPPC (natriuretic peptide C)
- NR1I2 (nuclear receptor subfamily 1 group I member 2)
- NRAS (NRAS proto-oncogene, GTPase)
- OCRL (OCRL inositol polyphosphate-5-phosphatase)
- PDIA3 (protein disulfide isomerase family A member 3)
- PEX14 (peroxisomal biogenesis factor 14)
- PHEX (phosphate regulating endopeptidase X-linked)
- PTH (parathyroid hormone)
- PTH1R (parathyroid hormone 1 receptor)
- PTHLH (parathyroid hormone like hormone)
- SERPINF1 (serpin family F member 1)
- SFRP4 (secreted frizzled related protein 4)
- SLC2A2 (solute carrier family 2 member 2)
- SLC34A1 (solute carrier family 34 member 1)
- SLC34A3 (solute carrier family 34 member 3)
- SLC4A1 (solute carrier family 4 member 1 (Diego blood group))
- SNX10 (sorting nexin 10)
- SOST (sclerostin)
- SPP1 (secreted phosphoprotein 1)
- SSTR2 (somatostatin receptor 2)
- STAB1 (stabilin 1)
- TALDO1 (transaldolase 1)
- TNF (tumor necrosis factor)
- TNFRSF11B (TNF receptor superfamily member 11b)
- TNFSF11 (TNF superfamily member 11)
- TRPM6 (transient receptor potential cation channel subfamily M member 6)
- UCP1 (uncoupling protein 1)
- VDR (vitamin D receptor)
